# MP:0010844 increased effector memory CD4-positive, alpha-beta T cell number

Organism: Mus musculus
Source: Enrichr library MGI Mammalian Phenotype 2017
Set type: genes associated with a phenotype

Genes (16):
Arhgef1 Bach2 Ddhd1 Elmo1 Fbxo7 Hibadh Dap Jak3 Bap1 Mkrn2 Ptpn22 Rasgrp1 Rel Rorc Spns2 Themis
